Set: PMC4882864-40478 2016 323 MOESM17 ESM.xlsx-3 De-regulated Genes DM CpG-Unnamed 2 DMPK
Species: Homo sapiens
Database: Enrichr library Rummagene kinases
Study: PMC4882864
Set type: gene sets mined from supplementary tables of open-access papers
Resource: https://rummagene.com/

Genes (59):
- ADGRV1 (adhesion G protein-coupled receptor V1)
- AFF3 (ALF transcription elongation factor 3)
- ARHGEF7 (Rho guanine nucleotide exchange factor 7)
- CACNA1E (calcium voltage-gated channel subunit alpha1 E)
- CACNB3 (calcium voltage-gated channel auxiliary subunit beta 3)
- CAMTA1 (calmodulin binding transcription activator 1)
- CDC42 (cell division cycle 42)
- CDS1 (CDP-diacylglycerol synthase 1)
- CRMP1 (collapsin response mediator protein 1)
- DAAM1 (dishevelled associated activator of morphogenesis 1)
- DCLK1 (doublecortin like kinase 1)
- EFNA5 (ephrin A5)
- ELAVL2 (ELAV like RNA binding protein 2)
- EPHB1 (EPH receptor B1)
- FGFR2 (fibroblast growth factor receptor 2)
- GARNL3 (GTPase activating Rap/RanGAP domain like 3)
- GNB5 (G protein subunit beta 5)
- GNG4 (G protein subunit gamma 4)
- GPR161 (G protein-coupled receptor 161)
- GPR26 (G protein-coupled receptor 26)
- GRIP1 (glutamate receptor interacting protein 1)
- GRK5 (G protein-coupled receptor kinase 5)
- GRM3 (glutamate metabotropic receptor 3)
- GULP1 (GULP PTB domain containing engulfment adaptor 1)
- HNRNPR (heterogeneous nuclear ribonucleoprotein R)
- HTR2A (5-hydroxytryptamine receptor 2A)
- IGF1 (insulin like growth factor 1)
- KCNC4 (potassium voltage-gated channel subfamily C member 4)
- KIAA1549L (KIAA1549 like)
- KIF3A (kinesin family member 3A)
- KIRREL3 (kirre like nephrin family adhesion molecule 3)
- MAGI1 (membrane associated guanylate kinase, WW and PDZ domain containing 1)
- MAP4 (microtubule associated protein 4)
- MTUS2 (microtubule associated scaffold protein 2)
- NBEA (neurobeachin)
- NMNAT2 (nicotinamide nucleotide adenylyltransferase 2)
- NOL4L (nucleolar protein 4 like)
- NREP (neuronal regeneration related protein)
- NSD2 (nuclear receptor binding SET domain protein 2)
- PCP4L1 (Purkinje cell protein 4 like 1)
- PDE1A (phosphodiesterase 1A)
- POLB (DNA polymerase beta)
- PPM1L (protein phosphatase, Mg2+/Mn2+ dependent 1L)
- PPP2R2C (protein phosphatase 2 regulatory subunit Bgamma)
- PURG (purine rich element binding protein G)
- RALGAPA2 (Ral GTPase activating protein catalytic subunit alpha 2)
- RIMS3 (regulating synaptic membrane exocytosis 3)
- ROGDI (rogdi atypical leucine zipper)
- SBK1 (SH3 domain binding kinase 1)
- SH3BP5 (SH3 domain binding protein 5)
- SHANK2 (SH3 and multiple ankyrin repeat domains 2)
- SLF1 (SMC5/6 complex localization factor 1)
- SMIM7 (small integral membrane protein 7)
- SRCIN1 (SRC kinase signaling inhibitor 1)
- SRGAP2 (SLIT-ROBO Rho GTPase activating protein 2)
- STOX2 (storkhead box 2)
- TPM3 (tropomyosin 3)
- TSPAN5 (tetraspanin 5)
- VASH2 (vasohibin 2)
